Relations of Homo sapiens OR4D2 in curated interaction databases, through Pathway Commons

OR4D2 interacts with EEF1A2 (BioGRID) [PMID 33961781]; LRRC31 (BioGRID) [PMID 33005030]; OR4A15 (BioGRID) [PMID 33961781]; VMA21 (BioGRID) [PMID 33961781].